# position

Organism: Homo sapiens
Source: Harmonizome dataset GeneRIF Biological Term Annotations
Set type: biological term
Association: gene-biological term associations from literature-supported statements describing functions of genes
Measurement: association by literature curation

Genes (601):
STARD10, SLC17A5, CEACAM5, ALKBH8, TTR, NUMA1, LMNA, BMPR2, AGO4, MIR17, H2AZ1, BCL2L1, MTMR2, SLC2A11, MMP8, PARL, PMP22, PRNP, GRM2, AGRP, SFTPD, DGKE, IL7R, VCP, ABCD1,
CAPN3, BRIP1, ESPL1, SNCA, TACR1, TRA, ALPL, HMOX1, VWF, TPM1, APOB, MMP14, MT-ND5, FBN1, NDP, AKR1C4, RUNX2, GBA2, FGFR3, PRKCA, UTS2, CXCL12, PMEL, DCD, CXCL8,
PPARD, CYP21A2, SSTR2, CCL2, CASR, BRCA1, ANK3, TGFB1, STAT3, F5, KRT9, CRYAA, TRPM2, PTEN, TOP1, ITGA2B, ATP2A2, DROSHA, RYR2, RP2, EP300, F7, CYP2C8, AR, CYBB,
RANBP2, CRYAB, GPX1, EIF2AK3, FUS, XRCC2, PTAFR, TNFRSF10A, CXCR4, PTGIR, MPO, HBG2, TRMU, COL6A2, FGB, PTTG1, DAPK1, SLC4A1, IGLC1, CD86, PECAM1, HLA-DRB1, SACS, GP9, UGT2B7,
SOD1, GABRA1, RDH12, MTOR, CSF2RB, ZAP70, HAMP, TLR1, CLCNKB, CMA1, APOC2, GJA8, KLK3, MCL1, TPM2, SLC19A2, AURKB, CD81, GLA, ARF1, PPOX, NEFL, FTMT, SLC5A2, HLA-B,
IL6, PTH1R, ALX4, GJB6, SMUG1, IL1A, TAP2, UPK1A, GJB1, FXYD1, NPR2, GH1, FECH, MMP1, IL1B, TRRAP, CX3CR1, SPP1, SPARC, SCN9A, HK1, ABCB1, HIF1A, CLCN1, ADAMTS13,
PTGS2, KIR3DS1, SLC13A2, CLU, SLC25A15, FGF18, NELFA, GP1BA, NR0B1, SLC40A1, CCND1, SLC46A1, PCNA, GZMA, OTOS, TNNT3, HLA-DPB1, H2AZ2, PROM1, IL23R, GJA3, HLA-A, KEL, HLA-DRA, INS,
GSK3A, SIRPG, FGF1, TLR4, ADSL, ALOX15, KCNH2, BRCA2, NGFR, PINK1, CHRM2, KCNQ3, TCEA1, IFNGR1, EHMT2, MECP2, SLC1A1, TLR6, IGF1R, SEPTIN3, CD14, DST, INSL3, F8, ABCA4,
MMP3, P2RX7, SFTPB, CRP, FSHR, SULF1, CREB1, SLC4A11, CISD1, TDP2, IL4, SERPINA7, RAG1, MEFV, APP, SCN5A, XRCC1, IL1RN, GTF2E2, IL13, TNF, NQO1, IKZF1, LY96, TG,
PRPH2, CTSL, RPL13A, HBB, THRB, PRKDC, HESX1, THBD, PTPRC, GNMT, PTH2R, CDC5L, APOA5, IL10RA, RHD, PSD4, CXCL2, SHH, MT-TF, GDAP1, F2, BCL2, F9, ALB, SF1,
GDF15, B4GALT7, FNDC5, USB1, CYP2E1, IL12B, SCN4A, TPMT, FLG, CDH23, APC, ADRB1, CDKN2D, RELA, MISP, ITGB2, HSD11B2, NAT2, TAPBP, POLL, APOBEC3G, IFNG, PAX9, CTSD, RNR2,
TERF1, CEP63, TNNI1, PARK7, ABCG2, FERMT1, DICER1, PROS1, FTL, LRP12, GSK3B, C1QA, NSUN2, HFE, CRYBB2, TXNDC2, RACK1, ADRB2, TPP1, HLA-C, TLR2, GFAP, TRPC3, RAB13, PPARG,
SULT1A3, CAV3, EPO, NKX2-1, PTHLH, SERPINF2, LMAN1, ITGA2, TARDBP, NEFM, CD1E, PTPN1, GATA1, FCGR1A, GALNT1, NTRK1, CRYGD, MTM1, DCLRE1C, VASP, LHCGR, DEFA1, CYP19A1, SNRPE, BAX,
POLR1B, ABCC2, TERT, PAX6, BCO1, ELAVL4, SLC25A13, MCHR1, WRN, FOXC2, GFRA1, MT-TM, POLR1G, IL17A, CFL1, ABCG1, FGD1, PABPC1, NFKBIL1, RAB11A, TIMP2, NECTIN1, DCK, CTCF, PROC,
GLRA1, SLC4A4, LMBR1, PTPRN, BMP1, RFX6, FOXC1, BACE1, SCARB1, MAOB, GPR34, MYO7A, HJV, PLN, MT-TI, NELFB, TTN, TRPV6, PCBP3, IL2, MUS81, NFE2L2, HEXA, DCTN1, IL7,
TJP1, CHEK2, ADRA2B, SUMO1, FAS, CYP2D6, LEMD3, APOA1, GAST, SLC6A4, SERPIND1, CA2, MT-ATP6, DLG1, UGT2B4, LIF, ATP7B, MOCS3, NOS2, BCHE, KCNK2, MLH1, APOH, PPARA, EZR,
COL1A1, FGFR2, FGA, BIRC5, TRB, CAV1, CLASP1, EIF2AK2, CD59, PCK1, MAPT, MAP4, NEU3, MPZ, CD3G, ENAM, FABP2, RAG2, BDNF, WT1, SRPK1, KRT83, CNBP, CYP11B1, CD274,
P2RX4, MYBPC3, FCGR2C, TSHR, GJB2, KCNA1, GFPT1, FURIN, CAMK2G, VDR, LTA, GTF2IRD2, PITX2, HSPA1B, AQP4, SELP, TAP1, DNMT1, U2AF2, ADAP1, DEL22Q11.2, RPE65, MIF, GABRE, GALNT10,
SEPTIN9, CDKN1B, LAMA2, GSDME, NEK9, SOD2, SLC5A1, MCM3AP, ALDH1A1, GPSM2, GPR17, RET, F11, PKD1, TRBV20-1, CREBBP, CADM3, PMM2, AFG3L2, NOTCH3, SLC44A2, PAFAH1B1, IPMK, SLC30A8, CDC34,
DYRK1B, B2M, GALNT2, PON1, ITM2B, SLC28A1, CD1D, CACNA1A, PLEC, TF, LDLRAP1, SNAP23, COL7A1, CFTR, TLR5, MEF2C, NEK7, NFKB1, TYMS, DRD2, F13A1, CLEC2D, LIG4, MNX1, HRAS,
FLNA, MUL1, GPX4, JAK3, ADAR, PPM1A, TECTA, PDGFB, KCNK5, NDUFA9, ATL1, MTHFR, YAP1, CPAP, EFHC1, NR3C1, PKHD1, STIL, UGDH, RHCE, BRAF, CCR5, MICA, APOBEC3C, CENPE,
ICAM1, UBE2I, SELE, CTLA4, TLR9, OPRM1, KCNQ1, PTH, KIT, KLK6, AGT, RAD51, IL18, CHRNA5, H3-4, ANKRD1, ITGB3, LDLR, ADAP2, SRC, ANKH, CSGALNACT1, TFRC, PTPN11, F12,
KCNJ5, GSTP1, CD24, KLF11, SERPINC1, NGF, RPS6KA2, ATP2A3, TTF2, RNASEH1, TP53, EGF, NOS3, GHRL, TRPS1, TNFRSF12A, CFH, FLT3, VEGFA, FCER1A, CRYGS, ENG, MARK2, TGFBI, SERPINA5,
PEX1, SLC25A2, HTR3A, TDP1, RMRP, ADIPOQ, SLCO5A1, GP6, POLB, PRPF19, ANK2, COG4, SLC12A3, PTGIS, BECN1, KCNJ12, PSG1, TRPM7, GLDC, OPA1, KMT2A, RHO, AAAS, TNFSF10, IL10,
COL17A1
